Gene list: Darier disease
Species: Homo sapiens
Database: Enrichr library Rare Diseases GeneRIF Gene Lists
Set type: genes associated with a disease
Resource: https://www.ncbi.nlm.nih.gov/gene/about-generif

Genes (20):
ADAM17 ATP2A1 ATP2A2 ATP2C1 BCL2 CCND1 DSP FLG GJB2 LRP1 MBTPS2 P2RX7 PRKCA PTH2 PTH2R SAT1 SP1 TP53 TRPC1 TRPV3
